# Childhood Ependymoma

Organism: Homo sapiens
Source: Harmonizome dataset DisGeNET Gene-Disease Associations
Set type: disease
Association: gene-disease associations curated from genetic association studies
Measurement: genetic association by data aggregation from genome-wide association and other genetic association studies

Genes (135):
ABCB1, ABCC8, AKR1A1, APC, ARMC9, ASAH1, ATRX, AZIN2, BEX1, CALCR, CALR, CAPS, CASP8, CBY1, CCND1, CD151, CD274, CD44, CDK6, CDKN2A, CDKN2B, CFAP276, CHI3L1, CLDN5, CXCL8,
DAPK1, DCX, DRD1, DRD2, EGFR, EPB41L3, EPHB2, EPO, ERBB4, ERCC1, ESX1, ETFA, EZH2, EZHIP, FCGR1A, FGFR1, FGFR3, FOXJ1, GADL1, GFAP, GH1, GLS2, GNAO1, HES4, HOXA9,
HOXB13, HTR1B, IDH1, IL6, IPO7, JAG1, JAG2, KDR, KIT, KRT75, L1CAM, LAMA2, LOC102724428, MAMLD1, MAP2, MCAM, MDM2, MEN1, MET, MGMT, MIB1, MKI67, MME, MUC1, MXD4,
MYCN, NES, NF2, NFIC, NHERF1, NOTCH1, NUCLEOLIN, OTX2, PAX5, PDGFRA, PDGFRB, PIK3CA, PIK3CB, PIK3CD, PIK3CG, PLG, PROM1, PSCA, PTEN, RAC2, RASSF1, RBL2, RELA, RRM1, S100A1,
S100A2, S100A4, S100A6, S100B, SHC3, SHH, SIK1, SLC6A8, SMARCB1, SMN1, SMN2, SNCA, SOX10, SOX11, SOX4, SOX9, SPINK1, SST, STAT3, STC1, STMN1, SYP, TDG, TET2, TNC,
TP53, TP53INP1, TSPAN4, TTR, TUBB3, TWIST1, VEGFA, YAP1, ZEB1, ZFTA

Link: https://www.disgenet.org/browser/0/1/0/C1851584
